Transcription factor: ARNTL (basic helix-loop-helix ARNT like 1) (part 2 of 2)
Species: Homo sapiens
Database: TFLink, small- and large-scale evidence

Targets, continued:
MOB4 MORC3 MORF4L1 MORN3 MOV10 MPC2 MPHOSPH10 MPHOSPH6 MPLKIP MPND MPV17 MR1 MRM1 MRM3 MRNIP MROH1 MROH5 MRPL1 MRPL10 MRPL12 MRPL13 MRPL17 MRPL18 MRPL2 MRPL24
MRPL27 MRPL30 MRPL33 MRPL36 MRPL38 MRPL40 MRPL41 MRPL43 MRPL44 MRPL45 MRPL46 MRPL51 MRPL53 MRPL55 MRPS12 MRPS16 MRPS17 MRPS18B MRPS18C MRPS23 MRPS24 MRPS27 MRPS7 MRPS9 MRRF
MRS2 MRTFA MRTFB MRTO4 MS4A15 MS4A5 MSH5 MSL1 MSL2 MSMO1 MST1 MSTO1 MT-ATP6 MT-CO2 MT-CO3 MT-CYB MT-ND2 MT-ND3 MT-ND4 MT-ND4L MT-ND6 MT2A MT3 MTBP MTCH1
MTCH2 MTCL1 MTDH MTF1 MTF2 MTFR2 MTG1 MTG2 MTHFD1 MTHFD1L MTHFD2 MTHFD2L MTHFR MTHFS MTHFSD MTIF2 MTMR2 MTMR3 MTMR4 MTNAP1 MTOR MTPAP MTREX MTRNR2L1 MTRR
MTSS1 MTSS2 MTTP MTURN MTX1 MUC1 MUL1 MUS81 MUTYH MVB12A MVD MVK MVP MX1 MXD1 MXD3 MXI1 MYCBP MYCBP2 MYDGF MYG1 MYH9 MYL10 MYL12A MYL12B
MYL5 MYL6B MYO10 MYO15B MYO18B MYO19 MYO1B MYO1C MYO1D MYO9A MYO9B MYOM1 MYPOP MYRIP MYT1L MZT2B N4BP1 NAA30 NAA35 NAA38 NAA40 NAA80 NAB1 NAB2 NABP1
NADK2 NAE1 NAGK NAIF1 NAMPT NANS NAPA NAPB NAPG NARS2 NASP NAT10 NAT9 NAV2 NBEA NBN NBPF1 NCAPD2 NCAPH2 NCBP1 NCBP2 NCBP2AS2 NCKAP1L NCKAP5L NCLN
NCOA1 NCOA2 NCOA3 NCOA4 NCOA6 NCOA7 NCOR2 NDE1 NDN NDRG1 NDST2 NDUFA10 NDUFA11 NDUFA6 NDUFAB1 NDUFAF5 NDUFAF6 NDUFB3 NDUFB4 NDUFB6 NDUFB8 NDUFB9 NDUFC2 NDUFC2-KCTD14 NDUFS1
NDUFS3 NDUFS7 NDUFV3 NECAP1 NECAP2 NECTIN2 NECTIN3 NEK2 NEK6 NELFB NELFCD NEMF NEMP1 NET1 NEURL1 NEURL2 NEURL3 NF1 NFAT5 NFE2L1 NFE2L2 NFIA NFIX NFKBIB NFU1
NFX1 NFXL1 NFYA NFYC NGDN NGEF NGLY1 NGRN NHERF1 NID2 NIF3L1 NINJ2 NIPA1 NIPA2 NIPSNAP1 NIPSNAP2 NIT1 NKAPD1 NKIRAS1 NKIRAS2 NKTR NLE1 NLGN1 NLK NLN
NLRC5 NLRP3 NME1 NME2 NME7 NMNAT1 NMU NNMT NNT NOC2L NOC3L NOC4L NOCT NOD2 NOL11 NOL3 NOL6 NOL7 NOL8 NOLC1 NOP10 NOP14 NOP2 NOS1AP NOSIP
NOTCH2 NOXA1 NOXO1 NPAT NPEPPS NPL NPLOC4 NPM1 NPPB NPRL3 NPTN NR1D1 NR1D2 NR1H4 NR2C2 NR2C2AP NR2F2 NR4A3 NR6A1 NRAS NRBP2 NRDC NREP NRL NRN1
NRP1 NRXN1 NRXN3 NSD3 NSFL1C NSG2 NSL1 NSMAF NSMCE1 NSMCE2 NSRP1 NSUN2 NSUN3 NSUN4 NSUN6 NT5C NT5C1B NT5C2 NT5C3A NT5DC2 NTAQ1 NTMT1 NTNG2 NTPCR NTRK2
NUAK1 NUBP2 NUCLEOLIN NUDCD2 NUDCD3 NUDT21 NUDT4 NUDT4B NUDT9 NUF2 NUMA1 NUMB NUMBL NUP107 NUP133 NUP153 NUP188 NUP205 NUP214 NUP42 NUP43 NUP50 NUP54 NUP58 NUP62
NUP85 NUP93 NUSAP1 NUTM1 NWD1 NXF1 NXT2 NYNRIN OARD1 OAT OAZ2 OBP2B OCIAD1 ODAD1 ODAD3 ODAD4 ODAPH ODC1 ODF2 ODR4 OGA OGDH OGFOD2 OGFOD3 OGT
OIP5 OLFM2 OLFML3 OOEP OPA1 OPA3 OPLAH OPTN OR4K17 OR4S1 OR5B12 OR5B2 OR5BS1 OR6N2 ORAI2 ORC4 ORMDL1 ORMDL3 OS9 OSBP OSBPL10 OSBPL11 OSBPL1A OSBPL2 OSBPL3
OSBPL9 OSER1 OSGEP OSGEPL1 OSGIN1 OSMR OST4 OTUD1 OTUD3 OTUD6B OTUD7A OTUD7B OTULIN OVCA2 OXNAD1 OXR1 OXSM P3H1 P3H4 P4HA1 P4HB PA2G4 PAAF1 PAAT PABIR1
PABPC1 PABPN1 PACC1 PACRGL PACS2 PACSIN2 PAFAH1B2 PAFAH1B3 PAG1 PAICS PAK1 PAK1IP1 PAK4 PALB2 PALD1 PALM2AKAP2 PALS1 PAM16 PAN2 PAPLN PAPSS1 PAPSS2 PAQR3 PARD6A PARD6B
PARK7 PARN PARP10 PARP15 PARP2 PARP3 PARP6 PAXBP1 PBDC1 PBOV1 PBRM1 PBXIP1 PC PCBP1 PCBP3 PCBP4 PCDH7 PCED1A PCGF1 PCGF3 PCID2 PCK2 PCLAF PCLO PCM1
PCMT1 PCMTD1 PCMTD2 PCNA PCNX1 PCNX3 PCNX4 PCSK5 PCYOX1 PDAP1 PDCD4 PDCL2 PDE12 PDE4A PDE6D PDGFRB PDHB PDHX PDIA4 PDIA5 PDK1 PDLIM4 PDLIM5 PDP2 PDPK1
PDRG1 PDSS2 PDXK PDXP PDZD8 PDZRN3 PDZRN4 PECR PELI1 PELI2 PELP1 PEMT PEPD PER1 PER2 PER3 PES1 PEX11B PEX13 PEX2 PEX3 PEX5 PFAS PFDN2 PFKM
PFN2 PGAM1 PGAM5 PGAP1 PGBD3 PGBD4 PGCKA1 PGM2 PGM2L1 PGP PGRMC2 PGS1 PHACTR4 PHAF1 PHB1 PHB2 PHC1 PHF1 PHF12 PHF14 PHF20 PHF20L1 PHF23 PHF3 PHF5A
PHF7 PHKB PHKG2 PHLDB1 PHLDB2 PHLPP1 PHPT1 PHTF2 PHYHD1 PI4KA PI4KB PIAS4 PIBF1 PIGB PIGBOS1 PIGF PIGK PIGO PIGV PIGW PIGX PIH1D2 PIK3CA PIK3CD PIK3IP1
PIKFYVE PIM1 PIM2 PIM3 PIMREG PINK1 PINX1 PIP4K2B PIP4P1 PIPOX PISD PITPNB PKD2L2 PKIA PKIB PKM PKN2 PKNOX1 PKP2 PKP4 PLA2G12A PLA2G6 PLAAT1 PLAAT2 PLAAT3
PLAC8 PLAGL1 PLAU PLBD2 PLCG2 PLCH1 PLCXD1 PLD3 PLD6 PLEKHA5 PLEKHA7 PLEKHB2 PLEKHF2 PLEKHG2 PLEKHG3 PLEKHG4 PLEKHJ1 PLEKHO1 PLK2 PLK3 PLPPR4 PLSCR1 PLSCR2 PLXDC1 PLXNB2
PMM2 PMP2 PMPCA PMS1 PMS2 PMVK PNISR PNO1 PNP PNPLA7 PNPLA8 PNPO PNPT1 PODNL1 POFUT2 POGLUT1 POLA2 POLD2 POLDIP2 POLDIP3 POLE POLE2 POLE3 POLG POLG2
POLH POLI POLK POLR1A POLR1C POLR1D POLR1F POLR1G POLR1H POLR2B POLR2D POLR2H POLR2I POLR2J2 POLR2L POLR2M POLR3B POLR3D POLR3H POLRMT POM121 POM121L12 POMGNT2 POMT2 PON2
POP4 POP7 POT1 POU2F1 PPA1 PPAT PPFIA3 PPFIA4 PPFIBP1 PPIA PPIH PPIL2 PPIL3 PPIP5K2 PPM1A PPM1D PPM1F PPM1G PPM1H PPME1 PPOX PPP1CB PPP1R10 PPP1R11 PPP1R12A
PPP1R13L PPP1R15B PPP1R21 PPP1R36 PPP1R3C PPP1R3D PPP1R3E PPP1R8 PPP2R2B PPP2R2D PPP2R3B PPP2R3C PPP2R5A PPP2R5B PPP3CA PPP3R1 PPP4R3B PPP5C PPP6R1 PPP6R2 PPT1 PPT2 PPWD1 PRAME PRDM4
PRDM6 PRDX1 PRDX5 PRDX6 PREB PRELID3A PRELID3B PREPL PRH1 PRICKLE4 PRIM2 PRKAA1 PRKACA PRKAR1A PRKAR2B PRKCE PRKCH PRKCI PRKCSH PRKD3 PRKDC PRKG1 PRKRA PRKRIP1 PRLR
PRMT1 PRMT2 PRMT5 PRMT8 PROCA1 PROK1 PROKR1 PRORP PROS1 PRPF19 PRPF3 PRPF39 PRR14L PRR16 PRR4 PRR5 PRR5-ARHGAP8 PRRC2A PRRC2B PRRC2C PRRG2 PRRT1 PRRT2 PRSS8 PRUNE2
PRXL2B PRXL2C PSAP PSCA PSD4 PSENEN PSKH1 PSMA4 PSMA5 PSMB6 PSMC2 PSMC3 PSMC4 PSMC5 PSMD2 PSMD3 PSMD4 PSMD8 PSMD9 PSME3 PSMF1 PSMG2 PSMG3 PSPH PSRC1
PSTK PTBP1 PTCD2 PTCD3 PTCRA PTDSS2 PTGER2 PTGES2 PTGES3 PTGES3L PTGFR PTGIS PTGR2 PTGS2 PTHLH PTK2 PTK2B PTMA PTOV1 PTP4A2 PTPA PTPN12 PTPN13 PTPN21 PTPN22
PTPN23 PTPN4 PTPRF PTPRH PTPRM PTPRN PTRH2 PTRHD1 PTTG1IP PUM2 PURB PURG PUS10 PUS7 PUSL1 PWWP2A PXK PXMP2 PXN PYCR2 PYCR3 PYGB QKI QPCTL QSER1
QTGAL QTMAN QTRT2 RAB10 RAB11FIP4 RAB12 RAB14 RAB18 RAB1B RAB21 RAB27A RAB30 RAB31 RAB34 RAB35 RAB36 RAB3D RAB3GAP2 RAB3IL1 RAB3IP RAB40B RAB5A RAB5IF RAB8A RAB8B
RABEP1 RABGAP1L RABGGTA RABGGTB RABIF RABL2B RAC1 RAD1 RAD17 RAD21 RAD23A RAD23B RAD50 RAD51AP1 RAD51B RAD51C RAD52 RAD9A RADIL RAET1E RAF1 RALB RALBP1 RALGDS RAMP3
RAN RANBP1 RANBP2 RANBP3 RAP1A RAP1GAP2 RAP2B RAPGEF2 RAPGEF3 RAPGEF6 RARA RARB RASA1 RASD2 RASGRF1 RASGRP3 RASSF1 RASSF4 RB1CC1 RBBP4 RBBP5 RBBP6 RBFOX2 RBIS RBL1
RBM14 RBM15 RBM17 RBM18 RBM19 RBM28 RBM38 RBM39 RBM4 RBM42 RBM48 RBM4B RBM7 RBMS1 RBMS2 RBPJ RBSN RBX1 RC3H2 RCAN1 RCBTB1 RCBTB2 RCC1 RCE1 RCHY1
RCN1 RCOR3 RDH10 RDH13 RDH14 RECQL RECQL4 RECQL5 REG1A REG4 RELL1 REPS1 RERGL REST RETREG3 REV1 REXO2 REXO4 REXO5 RFC1 RFC2 RFC3 RFESD RFFL RFLNA
RFX2 RFX5 RFXANK RGL1 RGMB RGS14 RGS16 RGS2 RGS20 RGS5 RGS8 RGS9 RGS9BP RHBDD1 RHBDD2 RHBDD3 RHEB RHEBL1 RHEX RHOA RHOBTB3 RHOF RHOQ RHOT2 RIC8B
RIF1 RIGI RIMBP2 RIMKLB RIMOC1 RIMS4 RING1 RIOK2 RIOK3 RIPOR1 RIPOR3 RIT1 RITA1 RLF RMDN1 RMDN2 RMI1 RMND1 RMP64 RNASE7 RNASEH1 RNASEK RNASEK-C17orf49 RNF11 RNF123
RNF126 RNF13 RNF139 RNF141 RNF145 RNF149 RNF166 RNF175 RNF187 RNF19A RNF212 RNF213 RNF217 RNF24 RNF38 RNF43 RNF44 RNFT2 RNH1 RNMT RNPC3 RNPS1 ROCK1 ROCK2 ROPN1L
RORA RORC RP1 RPA3 RPAP1 RPEL1 RPF2 RPIA RPL10 RPL10A RPL13A RPL15 RPL18 RPL19 RPL23 RPL23A RPL26 RPL26L1 RPL27 RPL27A RPL3 RPL31 RPL34 RPL37 RPL37A
RPL39L RPL4 RPL41 RPL5 RPL7 RPL8 RPL9 RPLP0 RPLP1 RPP14 RPP21 RPP25L RPP38 RPRD2 RPS11 RPS12 RPS13 RPS16 RPS18 RPS19BP1 RPS2 RPS20 RPS23 RPS25 RPS27
RPS27A RPS27L RPS29 RPS6KA1 RPS6KA4 RPS6KA5 RPS6KB2 RPS7 RPS8 RPS9 RPSA RPUSD4 RRAGB RRAGC RRM2 RRM2B RRP1 RRP12 RRP15 RRP7A RRP9 RSAD1 RSBN1 RSL1D1 RSL24D1
RSPH3 RSPH4A RSPRY1 RSRP1 RSU1 RTEL1 RTEL1-TNFRSF6B RTF2 RTKN2 RTL10 RTN1 RTN3 RTN4 RTTN RUBCN RUFY2 RUNDC1 RUNX1 RUNX1T1 RUNX2 RWDD2B RYR3 S100A10 S100A2 S100A6
S100PBP SAC3D1 SACK1B SACK1C SACM1L SAE1 SAFB SAFB2 SAMD12 SAMD4A SAMD4B SAMTOR SAP18 SAP30 SAP30BP SAR1A SARS2 SAYSD1 SBDS SBF2 SBNO1 SC5D SCAF11 SCAF4 SCAMP3
SCAND1 SCAP SCAPER SCARB1 SCARB2 SCD SCD5 SCFD2 SCIN SCLY SCN5A SCNM1 SCNN1A SCO2 SCP2 SCRIB SCRN1 SCYL3 SDC1 SDCCAG8 SDE2 SDF4 SDHA SDHAF2 SDHAF3
SDHB SDHC SDHD SEC11A SEC11C SEC14L1 SEC14L5 SEC16B SEC22B SEC22C SEC23IP SEC24C SEC24D SEC31A SEC61G SECISBP2 SEH1L SEL1L2 SELENOF SELENOH SELENOI SELENOP SELENOS SELENOT SELL
SEMA3A SEMA3E SEMA4B SEMA5A SENP2 SENP3 SENP8 SEPHS2 SEPTIN10 SEPTIN11 SEPTIN2 SEPTIN7 SEPTIN9 SERBP1 SERF2 SERGEF SERINC1 SERP1 SERPINE1 SERPINE2 SERPINI1 SERTAD1 SERTAD2 SERTAD3 SESN1
SET SETD5 SETD9 SETDB1 SF1 SF3A2 SF3A3 SF3B1 SF3B6 SFI1 SFR1 SFRP5 SFT2D1 SFXN2 SFXN4 SGK1 SGK3 SGMS1 SGMS2 SGO1 SGSM1 SGTB SH2D2A SH2D4A SH2D5
SH3BGRL2 SH3GL3 SH3RF1 SH3RF2 SH3YL1 SHANK1 SHARPIN SHC1 SHC4 SHKBP1 SHLD2 SHLD3 SHMT2 SHROOM3 SIAH1 SIK2 SIK3 SIKE1 SIN3A SIPA1 SIPA1L1 SIRAL1 SIRAL2 SIRT1 SIRT2
SIRT6 SIRT7 SIX1 SIX4 SIX5 SKIC3 SKP1 SKP2 SLA SLAMF8 SLBP SLC11A2 SLC12A7 SLC12A9 SLC14A1 SLC15A3 SLC16A1 SLC17A9 SLC1A3 SLC1A5 SLC20A1 SLC22A5 SLC24A1 SLC25A10 SLC25A12
SLC25A13 SLC25A16 SLC25A19 SLC25A25 SLC25A26 SLC25A32 SLC25A36 SLC25A40 SLC25A42 SLC25A45 SLC25A46 SLC25A51 SLC26A2 SLC29A1 SLC2A11 SLC2A4RG SLC30A1 SLC30A5 SLC30A9 SLC31A1 SLC33A1 SLC33A2 SLC35A4 SLC35A5 SLC35B2
SLC35C1 SLC35D4 SLC35E3 SLC35F5 SLC35H1 SLC36A1 SLC38A12 SLC38A2 SLC38A6 SLC38A7 SLC39A1 SLC39A11 SLC39A13 SLC39A2 SLC39A3 SLC3A2 SLC43A1 SLC43A2 SLC44A3 SLC49A4 SLC4A2 SLC4A4 SLC5A6 SLC66A1 SLC67A1
SLC6A15 SLC6A16 SLC75A1 SLC7A4 SLC7A7 SLC9A1 SLC9A4 SLC9B1 SLC9D1 SLF1 SLF2 SLIRP-OT1 SLIT3 SLK SLMAP SLTM SLX4 SLX4IP SLX9 SMAD2 SMAD3 SMAD4 SMAD5 SMAD6 SMAD7
SMAP1 SMAP2 SMARCA4 SMARCAD1 SMARCC1 SMARCE1 SMC2 SMC3 SMC6 SMCHD1 SMCO4 SMCR8 SMDT1 SMG7 SMG8 SMG9 SMIM14 SMIM15 SMIM20 SMIM7 SMNDC1 SMO SMPD4 SMU1 SMYD5
SNAI1 SNAP25 SNAP29 SNAP47 SNAPC5 SNCAIP SNF8 SNN SNRK SNRNP200 SNRNP70 SNRPA SNRPA1 SNRPB SNRPB2 SNRPD2 SNRPD3 SNRPE SNUPN SNX1 SNX11 SNX12 SNX15 SNX16 SNX17
SNX18 SNX30 SNX8 SOCS1 SOCS2 SOCS4 SOCS5 SOCS7 SOD1 SOD2 SOHLH1 SORBS1 SORT1 SOS1 SOWAHC SOX12 SOX5 SOX7 SP2 SP4 SPAG1 SPAG5 SPAG9 SPARC SPAST
SPATA2L SPATA33 SPC24 SPECC1L SPEF2 SPEN SPG21 SPG7 SPHK2 SPIN1 SPINK13 SPIRE2 SPNS1 SPOUT1 SPPL2B SPPL3 SPRED1 SPRED2 SPRING SPRTN SPRYD4 SPSB1 SPSB3 SPTAN1 SPTB
SPTBN1 SPTBN4 SPTY2D1 SQLE SQSTM1 SRA1 SRCIN1 SREBF2 SREK1 SREK1IP1 SRFBP1 SRGAP3 SRI SRP54 SRP9 SRPK1 SRRD SRRM1 SRRM5 SRRT SRSF1 SRSF10 SRSF11 SRSF3 SRSF5
SRSF7 SRSF9 SRXN1 SSBP2 SSBP3 SSBP4 SSH2 SSNA1 SSPN SSR1 SSR3 SSU72 ST3GAL6 ST6GAL1 ST6GALNAC2 ST6GALNAC6 ST7L STAG3 STAM2 STAP2 STARD10 STARD4 STARD6 STAT1 STAT3
STAT6 STEAP1 STIL STIM1 STIP1 STK11IP STK25 STK32A STK32C STK35 STK38 STK4 STK40 STKLD1 STMN1 STMN2 STMN3 STN1 STON2 STPG2 STRADA STRN STRN3 STT3A STT3B
STX12 STX16 STX16-NPEPL1 STX18 STX2 STX4 STX5 STX6 STXBP3 STXBP4 STXBP5 STYX STYXL1 SUB1 SUCLG1 SUCO SUGCT SUGP2 SUGT1 SULT2B1 SUMF1 SUMF2 SUMO2 SUN3 SUPT5H
SUPT7L SUPV3L1 SURF4 SURF6 SUSD1 SUSD6 SUV39H2 SVEP1 SVIL SWI5 SYBU SYCE2 SYMPK SYN3 SYNE1 SYNE2 SYNGAP1 SYNGR4 SYNRG SYPL1 SYS1 SYS1-DBNDD2 SYT12 SYTL2 SYTL3
SZRD1 TAAR8 TAB1 TACC2 TACO1 TACR1 TACR2 TAF1 TAF13 TAF1A TAF1B TAF1D TAF2 TAF3 TAF4B TAF5L TAF9 TAFA2 TANGO6 TAOK1 TAOK3 TAPBPL TAPT1 TARBP2 TARS1
TARS2 TARS3 TAS2R14 TASP1 TATDN1 TATDN2 TATDN3 TAX1BP3 TBC1D13 TBC1D14 TBC1D15 TBC1D16 TBC1D17 TBC1D22A TBC1D25 TBC1D31 TBC1D32 TBC1D5 TBC1D8 TBC1D9 TBCB TBCD TBCEL TBCK TBK1
TBKBP1 TBL1X TBL1XR1 TBL3 TBPL1 TBPL2 TBX18 TBX4 TCAF1 TCERG1 TCF19 TCF20 TCF25 TCHP TCP1 TCTA TDH TDP2 TDRD1 TDRD3 TDRD7 TDRKH TEAD1 TEAD2 TECPR1
TECTA TEDC1 TEF TELO2 TENM2 TENM3 TENM4 TENT2 TENT4B TENT5B TENT5C TERF2 TERF2IP TET3 TEX10 TEX14 TEX261 TEX264 TEX28 TFAM TFB1M TFCP2 TFG TFIP11 TFR2
TFRC TG TGFB1 TGFB1I1 TGFBI THAP12 THAP4 THAP5 THAP6 THAP7 THAP8 THAP9 THBD THBS3 THNSL1 THRA THRAP3 THRB THUMPD2 TIA1 TIGD1 TIGD4 TIGD5 TIGD6 TIMELESS
TIMM13 TIMM17A TIMM21 TIMM22 TIMM44 TIMM50 TIMM8A TIMM8B TIMM9 TIPARP TIPIN TIPRL TKFC TKTL1 TLCD4 TLCD4-RWDD3 TLE1 TLE4 TLE6 TLN1 TM4SF19 TM9SF4 TMC8 TMCC3 TMED1
TMED2 TMED4 TMEM114 TMEM116 TMEM120B TMEM123 TMEM126A TMEM127 TMEM131 TMEM135 TMEM143 TMEM144 TMEM147 TMEM14A TMEM14C TMEM161B TMEM169 TMEM170A TMEM175 TMEM179B TMEM183A TMEM184A TMEM186 TMEM200C TMEM204
TMEM205 TMEM208 TMEM209 TMEM219 TMEM222 TMEM242 TMEM245 TMEM247 TMEM248 TMEM250 TMEM263 TMEM267 TMEM268 TMEM273 TMEM33 TMEM38A TMEM39A TMEM41A TMEM41B TMEM50A TMEM51 TMEM52 TMEM53 TMEM60 TMEM62
TMEM65 TMEM69 TMEM71 TMEM87A TMEM87B TMEM91 TMEM9B TMIGD3 TMPRSS7 TMX1 TMX2 TMX3 TNFAIP2 TNFAIP8 TNFSF14 TNIP1 TNIP2 TNK2 TNKS2 TNPO2 TNPO3 TNRC18 TNRC6B TNRC6C TNS3
TNXB TOB2 TOE1 TOGARAM1 TOM1 TOM1L2 TOMM20 TOMM40 TOMM40L TOMM6 TONSL TOP1 TOP1MT TOP3A TOP3B TOP6BL TOR1AIP1 TP53BP1 TP53BP2 TP53I13 TPBG TPD52 TPD52L2 TPM1 TPM3
TPP2 TPR TPRA1 TPRKB TPRN TPST2 TPT1 TRA2A TRA2B TRABD2A TRAFD1 TRAJ31 TRAJ32 TRAJ35 TRAJ57 TRAJ7 TRAM1 TRAM2 TRAP1 TRAPPC11 TRAPPC13 TRAPPC2L TRAPPC3 TRAPPC4 TRAPPC6A
TRAPPC9 TRAV8-1 TRBV4-1 TRBV7-9 TRDV1 TRERF1 TREX1 TRIAP1 TRIB1 TRIB3 TRIM23 TRIM26 TRIM31 TRIM33 TRIM35 TRIM37 TRIM42 TRIM47 TRIM5 TRIM66 TRIM7 TRIM8 TRIM9 TRIO TRIP4
TRIP6 TRIR TRMO TRMT1 TRMT10C TRMT112 TRMT2A TRMT5 TRMT61A TRMT61B TRNAU1AP TRO TRPC4AP TRPM7 TRPS1 TRPV3 TRUB2 TSACC TSEN2 TSEN54 TSG101 TSGA10 TSHR TSLIG1 TSLIG2
TSLIG3A TSN TSPAN10 TSPAN32 TSPAN4 TSPYL2 TSR2 TSR3 TSSC4 TSTD2 TTC1 TTC17 TTC21B TTC23 TTC27 TTC28 TTC32 TTC33 TTC7A TTC7B TTC8 TTC9 TTI2 TTL TTLL12
TTLL3 TTLL4 TTLL5 TTLL9 TUBA1C TUBA4A TUBB TUBG1 TUBGCP3 TUBGCP6 TULP3 TULP4 TUT1 TUT4 TUT7 TVP23B TWNK TXK TXLNA TXLNB TXN2 TXNDC11 TXNDC12 TXNIP TXNL1
TXNL4B TYW2 TYW5 TZMP1 U2AF1L4 U2AF2 UACA UBA1 UBA52 UBA6 UBAC1 UBALD2 UBAP2 UBAP2L UBC UBE2B UBE2D3 UBE2F UBE2F-SCLY UBE2K UBE2N UBE2O UBE2Q1 UBE2QL1 UBE2R2
UBE2U UBE2W UBE4B UBFD1 UBL5 UBL7 UBN1 UBR4 UBR5 UBTD1 UBTF UBXN4 UBXN6 UBXN7 UCHL3 UCN2 UCP2 UFD1 UGP2 UIMC1 ULK1 ULK4 UMAD1 UNC13B UNC13D
UNC50 UNC5B UNC5D UNC79 UNC93B1 UNK UNKL UPF2 UPP2 UQCC1 UQCC4 UQCC6 UQCR11 UQCRQ URB2 URGCP UROD UROS USF1 USF3 USO1 USP10 USP11 USP15 USP22
USP24 USP28 USP32 USP34 USP36 USP37 USP42 USP48 USP49 USP5 USP53 USP7 USP9X USPL1 UTP11 UTP15 UTP18 UTP23 UTP25 UTP3 UVRAG UVSSA UXS1 VAMP1 VAMP4
VAMP5 VAMP8 VANGL1 VAPB VARS2 VASH1 VCF1 VCF2 VCL VCPIP1 VCPKMT VDAC2 VDAC3 VEZF1 VGF VIM VIPR1 VIRMA VKORC1 VMA12 VMA21 VMA22 VMAC VMP1 VOPP1
VPS11 VPS13B VPS13C VPS13D VPS16 VPS25 VPS26A VPS26C VPS28 VPS33A VPS37A VPS37B VPS41 VPS4B VPS51 VPS52 VPS54 VPS72 VPS8 VRK2 VRK3 VSTM4 VTA1 VTI1A VTI1B
VTN VWA3B WAPL WARS1 WASHC2A WASHC2C WASHC5 WBP1L WBP2 WDCP WDFY2 WDFY3 WDHD1 WDPCP WDR19 WDR20 WDR24 WDR25 WDR27 WDR35 WDR36 WDR4 WDR43 WDR45 WDR45B
WDR5 WDR54 WDR55 WDR5B WDR6 WDR62 WDR74 WDR82 WDR89 WDTC1 WEE1 WFDC10B WFDC8 WHR1 WIPI1 WIPI2 WNK1 WNK3 WNT2B WNT5A WRN WRNIP1 WSB1 WSB2 WTAP
WWP1 XDH XKR4 XKR9 XPNPEP1 XPO1 XPO5 XPO7 XPR1 XRCC1 XRCC2 XRCC5 XRCC6 XRN2 XYLB XYLT2 YAP1 YARS1 YBX1 YBX2 YBX3 YEATS2 YES1 YIF1A YIPF3
YIPF5 YIPF7 YJU2 YKT6 YME1L1 YPEL2 YPEL5 YTHDC1 YTHDF1 YTHDF2 YTHDF3 YWHAB YWHAG YWHAH YWHAQ ZAR1L ZBED11 ZBED3 ZBED4 ZBED6 ZBED8L ZBTB10 ZBTB12 ZBTB14 ZBTB18
ZBTB20 ZBTB21 ZBTB35 ZBTB37 ZBTB38 ZBTB39 ZBTB4 ZBTB40 ZBTB41 ZC2HC1A ZC2HC1C ZC3H10 ZC3H11A ZC3H12A ZC3H14 ZC3H15 ZC3H18 ZC3H3 ZC3H4 ZC3H8 ZCCHC2 ZCCHC4 ZCCHC7 ZCRB1 ZCWPW1
ZDHHC16 ZDHHC17 ZDHHC2 ZDHHC23 ZDHHC3 ZDHHC4 ZDHHC6 ZFAND1 ZFAND2A ZFAND2B ZFAND3 ZFAND4 ZFAND5 ZFAND6 ZFAT ZFP1 ZFP14 ZFP28 ZFP41 ZFP69B ZFP91 ZFP91-CNTF ZFPL1 ZFPM1 ZFR
ZFTA ZFYVE26 ZFYVE27 ZFYVE9 ZGRF1 ZHX3 ZMAT2 ZMAT3 ZMIZ1 ZMPSTE24 ZMYND19 ZMYND8 ZNF10 ZNF12 ZNF133 ZNF140 ZNF143 ZNF146 ZNF155 ZNF16 ZNF165 ZNF174 ZNF175 ZNF181 ZNF185
ZNF19 ZNF195 ZNF2 ZNF207 ZNF215 ZNF217 ZNF221 ZNF225 ZNF226 ZNF227 ZNF23 ZNF235 ZNF239 ZNF248 ZNF25 ZNF251 ZNF260 ZNF263 ZNF274 ZNF277 ZNF281 ZNF283 ZNF284 ZNF286A ZNF292
ZNF302 ZNF316 ZNF318 ZNF329 ZNF331 ZNF334 ZNF335 ZNF33B ZNF354A ZNF365 ZNF384 ZNF391 ZNF404 ZNF408 ZNF41 ZNF410 ZNF420 ZNF438 ZNF441 ZNF444 ZNF451 ZNF460 ZNF473 ZNF487 ZNF497
ZNF514 ZNF516 ZNF524 ZNF526 ZNF527 ZNF554 ZNF565 ZNF567 ZNF568 ZNF57 ZNF571 ZNF576 ZNF577 ZNF581 ZNF582 ZNF583 ZNF585A ZNF585B ZNF589 ZNF597 ZNF608 ZNF616 ZNF621 ZNF628 ZNF641
ZNF644 ZNF652 ZNF654 ZNF655 ZNF664 ZNF684 ZNF687 ZNF691 ZNF692 ZNF7 ZNF704 ZNF706 ZNF710 ZNF713 ZNF747 ZNF76 ZNF77 ZNF770 ZNF771 ZNF784 ZNF785 ZNF787 ZNF790 ZNF808 ZNF821
ZNF823 ZNF84 ZNF841 ZNF843 ZNF846 ZNF853 ZNF875 ZNF891 ZNFX1 ZNRF2 ZRANB2 ZSCAN2 ZSCAN20 ZSCAN30 ZSCAN31 ZSCAN32 ZSWIM6 ZXDC ZZZ3
